Organism: Rattus norvegicus
Source: miRDB v6.0
Method: targets predicted by MirTarget, scored from 50 to 100; a score above 80 is most likely real

Predicted targets, score 80 to 90 (75):
- Ist1 (IST1 factor associated with ESCRT-III)
- Bsn (bassoon (presynaptic cytomatrix protein))
- Fbxl5 (F-box and leucine-rich repeat protein 5)
- Hivep1 (HIVEP zinc finger 1)
- Gabbr2 (gamma-aminobutyric acid type B receptor subunit 2)
- Snrpb2 (small nuclear ribonucleoprotein polypeptide B2)
- Tmem248 (transmembrane protein 248)
- Camta1 (calmodulin binding transcription activator 1)
- Rev3l (REV3 like, DNA directed polymerase zeta catalytic subunit)
- Cttnbp2 (cortactin binding protein 2)
- Tenm3 (teneurin transmembrane protein 3)
- Erg (ETS transcription factor ERG)
- Trim2 (tripartite motif-containing 2)
- Srsf4 (serine and arginine rich splicing factor 4)
- Zfp367 (zinc finger protein 367)
- Dnajc10 (DnaJ heat shock protein family (Hsp40) member C10)
- Ak5 (adenylate kinase 5)
- Slc6a17 (solute carrier family 6 member 17)
- Fezf2 (Fez family zinc finger 2)
- Robo2 (roundabout guidance receptor 2)
- Nfkbia (NFKB inhibitor alpha)
- Fgf13 (fibroblast growth factor 13)
- Marchf5 (membrane associated ring-CH-type finger 5)
- Cimip2a (ciliary microtubule inner protein 2A)
- Sat1 (spermidine/spermine N1-acetyl transferase 1)
- Ccdc39 (coiled-coil domain 39 molecular ruler complex subunit)
- Snrnp200 (small nuclear ribonucleoprotein U5 subunit 200)
- Rasl11b (RAS-like family 11 member B)
- Ccn3 (cellular communication network factor 3)
- Bbs2 (Bardet-Biedl syndrome 2)
- Bmpr1a (bone morphogenetic protein receptor type 1A)
- Tlk1 (tousled-like kinase 1)
- Map3k8 (mitogen-activated protein kinase kinase kinase 8)
- Eif4enif1 (eukaryotic translation initiation factor 4E nuclear import factor 1)
- M6pr (mannose-6-phosphate receptor, cation dependent)
- C5h1orf174 (similar to human chromosome 1 open reading frame 174)
- Fbxl3 (F-box and leucine-rich repeat protein 3)
- Trhde (thyrotropin-releasing hormone degrading enzyme)
- Zcchc2 (zinc finger CCHC-type containing 2)
- Gng5 (G protein subunit gamma 5)
- Rab14 (RAB14, member RAS oncogene family)
- Adgrl2 (adhesion G protein-coupled receptor L2)
- Nadk2 (NAD kinase 2, mitochondrial)
- Ap4s1 (adaptor related protein complex 4 subunit sigma 1)
- Zfp26 (zinc finger protein 26)
- Rnaseh1 (ribonuclease H1)
- Serpinb2 (serpin family B member 2)
- Zfyve9 (zinc finger FYVE-type containing 9)
- Bbc3 (Bcl-2 binding component 3)
- Pak5 (p21 (RAC1) activated kinase 5)
- Gabra5 (gamma-aminobutyric acid type A receptor subunit alpha 5)
- Cited2 (Cbp/p300 interacting transactivator with ED-rich tail 2)
- Arl8a (ARF like GTPase 8A)
- Scn1a (sodium voltage-gated channel alpha subunit 1)
- Homer1 (homer scaffold protein 1)
- Cert1 (ceramide transporter 1)
- Socs5 (suppressor of cytokine signaling 5)
- Sccpdh (saccharopine dehydrogenase (putative))
- Elavl1 (ELAV like RNA binding protein 1)
- Tmem185a (transmembrane protein 185A)
- Fam91a1 (family with sequence similarity 91, member A1)
- Colec12 (collectin sub-family member 12)
- Cxcl10 (C-X-C motif chemokine ligand 10)
- Psmg2 (proteasome assembly chaperone 2)
- Hectd2 (HECT domain E3 ubiquitin protein ligase 2)
- Nr4a3 (nuclear receptor subfamily 4, group A, member 3)
- Nus1 (NUS1 dehydrodolichyl diphosphate synthase subunit)
- Tcf7l2 (transcription factor 7 like 2)
- Gon7 (GON7 subunit of KEOPS complex)
- Tbp (TATA box binding protein)
- Cacna1d (calcium voltage-gated channel subunit alpha1 D)
- Zdhhc17 (zDHHC palmitoyltransferase 17)
- Dab2ip (DAB2 interacting protein)
- Rps6ka1 (ribosomal protein S6 kinase A1)
- Abcc5 (ATP binding cassette subfamily C member 5)

Predicted targets, score 90 to 100 (39):
Anp32b, Anxa1, Areg, Arfgef1, Atl2, Atp5mk, Cdh11, Chrd, Crebzf, Cyp4b1, Dctn2, Dusp6, Ebf3, Faxc, Flrt1, Gak, Gas6, Mbnl2, Nedd4l, Pdzrn4, Pom121, Psma5, Rab5c, Rai1, Scfd1,
Slain2, Slc20a2, Slc30a7, Stag1, Syt4, Tab2, Tal1, Tbc1d22b, Tdo2, Thap11, Tmem165, Vldlr, Xpo4, Zic2

Transcript models since retired from RefSeq, score 80 or more (1):
NM_001107095

microRNA: rno-let-7g-3p
